microRNA set: integrin alphaM-beta2 complex (GO:0034688)
Species: Mus musculus
Database: miEAA, GO Annotations indirect mature

microRNAs (5):
mmu-miR-207, mmu-miR-342-3p, mmu-miR-343, mmu-miR-3473c, mmu-miR-377-3p
